Organism: Homo sapiens
Source: Enrichr library Virus-Host PPI P-HIPSTer 2020
Set type: human proteins that interact, or are predicted to interact, with a virus or viral protein
Resource: http://phipster.org/

Genes (14):
- AP2A1 (adaptor related protein complex 2 subunit alpha 1)
- B2M (beta-2-microglobulin)
- BRCA1 (BRCA1 DNA repair associated)
- FN1 (fibronectin 1)
- GRB2 (growth factor receptor bound protein 2)
- SRC (SRC proto-oncogene, non-receptor tyrosine kinase)
- STAT1 (signal transducer and activator of transcription 1)
- STAT3 (signal transducer and activator of transcription 3)
- YWHAB (tyrosine 3-monooxygenase/tryptophan 5-monooxygenase activation protein beta)
- YWHAE (tyrosine 3-monooxygenase/tryptophan 5-monooxygenase activation protein epsilon)
- YWHAG (tyrosine 3-monooxygenase/tryptophan 5-monooxygenase activation protein gamma)
- YWHAH (tyrosine 3-monooxygenase/tryptophan 5-monooxygenase activation protein eta)
- YWHAQ (tyrosine 3-monooxygenase/tryptophan 5-monooxygenase activation protein theta)
- YWHAZ (tyrosine 3-monooxygenase/tryptophan 5-monooxygenase activation protein zeta)

Set: Uukuniemi virus membrane glycoprotein G2
